Organism: Saccharomyces cerevisiae S288C
Source: Gene Ontology annotations
Aspect: biological process
Evidence codes: IBA biological aspect of ancestor; IEA electronic annotation; IGI genetic interaction; IMP mutant phenotype; NAS non-traceable author statement

Genes annotated directly (8):
- GAL7 (UDP-glucose:hexose-1-phosphate uridylyltransferase): involved in, IEA
- GAL4 (galactose-responsive transcription factor GAL4): involved in, IMP PMID:20979343; IMP PMID:6350827
- GAL10 (bifunctional UDP-glucose 4-epimerase/aldose 1-epimerase): involved in, IEA
- GAL1 (galactokinase): involved in, NAS PMID:1317007; IEA; IBA
- GAL3 (transcriptional regulator GAL3): involved in, IMP PMID:4577139; IMP PMID:9111326; IEA; IBA
- GAL2: involved in, IMP PMID:3082856
- GAL80 (transcription regulator GAL80): involved in, NAS PMID:1317007; IMP PMID:20979343; IMP PMID:6092916; IMP PMID:9111326
- RBS1 (Rbs1p): involved in, IGI with PSK1 PMID:12372297; IGI with PSK2 PMID:12372297; IBA

Complexes and other annotated entities (3):
- GAL1-GAL80 transcription regulation complex: involved in, NAS PMID:1317007
- GAL3-GAL80 transcription regulation complex: involved in, IMP PMID:9111326
- GAL4-GAL80 transcription repressor complex: involved in, IMP PMID:20979343

Further genes annotated to more specific terms (5):
PGM2, YNR071C, GRE3, PGM1, YHR210C

GO term: galactose metabolic process
The chemical reactions and pathways involving galactose, the aldohexose galacto-hexose. D-galactose is widely distributed in combined form in plants, animals and microorganisms as a constituent of oligo- and polysaccharides; it also occurs in galactolipids and as its glucoside in lactose and melibiose.
Identifier: GO:0006012
Synonyms: galactose metabolism
Parent terms: is a hexose metabolic process
Child terms with annotated genes: galactose catabolic process (8)
